Blister
Rattus norvegicus, Rat Genome Database disease ontology annotations

Visible accumulations of fluid within or beneath the epidermis.

Identifier: DOID:9008110
Synonyms: Bleb; Blebs; Blisters; Bulla; Bullae; Bullous Lesion
Parent terms: is a vesiculobullous skin disease; is a Anatomical Pathological Conditions
Child terms with annotated genes: Kindler syndrome (1); Hypotrichosis and Recurrent Skin Vesicles (1); BLISTERING, ACANTHOLYTIC, OF ORAL AND LARYNGEAL MUCOSA (1)
Evidence codes: ISO sequence orthology

Genes annotated directly (2):
- Anxa1 (annexin A1): ISO PMID:10331485
- Adam17 (ADAM metallopeptidase domain 17): ISO from CTD PMID:19167455

Further genes annotated to more specific terms (3):
- Fermt1 (FERM domain containing kindlin 1)
- Dsg3 (desmoglein 3)
- Dsc3 (desmocollin 3)
